Organism: Homo sapiens
Source: Enrichr library NCI-60 Cancer Cell Lines
Set type: genes highly expressed in a cancer cell line relative to other lines
Resource: http://biogps.org/downloads/

Genes (383):
AARS1, AASDHPPT, AASS, ACAD8, ACOT8, ACOX3, ACYP2, ADAM22, ADAT1, ADGRE1, AKTIP, ALAS2, ALDH2, ALDH3A2, ALDH6A1, ANKMY2, ANKRD12, ANKRD13C-DT, ANTKMT, AP3S2, APOL3, APPL1, ARFIP1, ARIH2, ARMH3,
ARRB1, ARSB, ASAP3, ATMIN, ATP7A, ATRAID, ATXN3, B3GAT3, BAGE, BAP1, BBS10, BBS7, BCL2L2, BGN, BLTP1, BRAP, BTRC, BUD31, C11orf71, C17orf75, C1RL, C6orf120, CALHM2, CAP2, CARS1,
CASP1, CCPG1, CD2BP2, CDC27, CDK13, CDK3, CDYL, CEBPG, CFDP1, CHMP1B, CLGN, CNTNAP3B, COG4, COL21A1, COL4A5, COL6A3, COL9A2, COX11, COX15, COX4I1, CPD, CPLANE1, CPT1A, CRELD1, CSNK1G3,
CTSO, CUL7, DALRD3, DBP, DDIT4, DDO, DDOST, DDX19A, DELE1, DMAC2L, DNAAF2, DNAJA2, DNAJC4, DSE, DST, DUS4L, EMC1, EML3, ENG, ERAP1, ERAP2, ETAA1, ETFDH, EXOC1, EXOC2,
EXOC3, EXT2, F3, FAM13A, FAM149B1, FAM3A, FBXL5, FBXO31, FCF1, FGF7, FHIP2B, FILIP1L, FLOT1, FNDC11, FOXF1, FRY, FSHR, FTL, G6PD, GABARAPL2, GABRA2, GANAB, GATAD1, GATC, GCC1,
GCLC, GLB1, GLG1, GMCL1, GNAI1, GNAL, GOSR1, GPATCH3, GPR137, GPSM3, GSTT2, GTF3C1, GUCY1B1, GUF1, H2AC6, H6PD, HFE, HIF1AN, HLA-G, HR, HSD17B2, ICOSLG, IFNAR1, IFT20, IGFBP5,
IKBKB, IL13RA1, IL17RC, ILRUN, ING4, INPP5B, INTS1, IRF2, JHY, KARS1, KITLG, KLF9, LAMB1, LIMCH1, LOC282997, LPIN2, LRFN3, LRP10, LRRC8D, MAGEA11, MAN2C1, MAP2K5, MARS1, MBTPS1, MED28,
METRN, METTL16, METTL22, MFAP3, MFAP4, MFSD6, MINPP1, MLX, MMP13, MOGS, MON1B, MPHOSPH9, MPI, MPPE1, MRPL28, MTHFD2, MTHFSD, MTMR1, MTMR3, MYO1C, MYO9A, NAA80, NBR1, NCKIPSD, NCOA1,
NCR3, NECTIN3, NEO1, NF1, NIPBL, NKX3-2, NME3, NPRL3, NQO1, NR1D2, NR2F1, NR3C1, NUDT21, NUDT6, NUP160, OGFOD2, OGFOD3, OGG1, PARP3, PBXIP1, PCIF1, PCK2, PDE5A, PDGFD, PDGFRA,
PDLIM3, PDPK1, PDPR, PDS5A, PDSS2, PER3, PEX11A, PEX6, PGF, PHKB, PIGG, PIGT, PIGV, PITX1, PLCB2, PLD3, POFUT2, POLR2G, PRAMEF10, PRKAR2B, PRMT2, PRPF6, PRR3, PSMD7, PTEN,
PTN, PTPRA, PTPRG, RALGAPB, RASSF4, RBCK1, RBL2, RBM48, RBPMS, RECQL5, RER1, RHD, RHOT1, RHOT2, RING1, RNF170, RNF24, ROM1, RTL8A, RYK, SCAMP1, SCAP, SECTM1, SEL1L, SEMA3E,
SEMA4F, SEPHS2, SERINC3, SERTAD3, SH2B1, SH3BP2, SIAH1, SIRT5, SKIC2, SLC24A1, SLC2A10, SLC30A9, SLC35E2A, SLC38A2, SLC4A4, SLC7A11, SMARCA1, SNHG32, SNX1, SNX13, SNX19, SOS2, SPAG4, SPOP, STAMBP,
STC1, STUB1, STX16, SUPT6H, SURF1, SYNRG, TADA3, TAF6L, TAF9B, TBC1D10B, TBC1D5, TBCB, TBXAS1, TCEA2, TECPR2, TERF2IP, THTPA, TIMP4, TK2, TLE4, TLR3, TM2D1, TM6SF1, TMCO6, TMED2,
TMEM120B, TMEM186, TMEM223, TMEM231, TMEM53, TMLHE, TNFSF18, TOGARAM1, TP53TG1, TRAPPC9, TRIM16, TRIM23, TRIM52, TRIP4, TRRAP, TSPAN12, TSPAN31, UBA7, UBE3B, UCN, USP12, USP22, USP4, VAMP2, VAMP5,
VCAM1, VIPAS39, VPS35, VPS54, VPS9D1, WDR59, WNT5A, XIAP, YARS1, YIPF1, YIPF3, YIPF4, YIPF6, YWHAE, ZCCHC14, ZCCHC4, ZDHHC4, ZFTRAF1, ZFYVE9, ZNF140, ZNF226, ZNF277, ZNF302, ZNF329, ZNF334,
ZNF550, ZNF557, ZNF571, ZNF573, ZNF688, ZPR1, ZSCAN18, ZSCAN31

Gene list: LN18
